cytoplasmic membrane-bounded vesicle lumen
Homo sapiens, Harmonizome dataset COMPARTMENTS Text-mining Protein Localization Evidence Scores

The volume enclosed by the membrane of a cytoplasmic membrane-bounded vesicle. (Gene Ontology, GO_0060205)

Set type: cellular component
Association: protein-cellular component associations from automated text-mining of biomedical literature
Measurement: association by text-mining

Genes (7):
- NAPA (NSF attachment protein alpha)
- SLC32A1 (solute carrier family 32 member 1)
- PMEL (premelanosome protein)
- ATP12A (ATPase H+/K+ transporting non-gastric alpha2 subunit)
- NSF (N-ethylmaleimide sensitive factor, vesicle fusing ATPase)
- ATP4A (ATPase H+/K+ transporting subunit alpha)
- DNAH8 (dynein axonemal heavy chain 8)
